Disease: oocyte/zygote/embryo maturation arrest 10
Species: Rattus norvegicus
Database: Rat Genome Database disease ontology annotations
Description: An oocyte/zygote/embryo maturation arrest that is characterized by high rates of abnormal fertilization of mature oocytes, with development of multiple pronuclei or absent pronucleus and that has material basis in homozygous mutation in the REC114 gene on chromosome 15q24.1.
Identifier: DOID:0061312
Synonyms: oocyte maturation defect 10; OOMD10; OZEMA10; REC114-related condition
Parent terms: is a autosomal recessive disease; is a oocyte/zygote/embryo maturation arrest; is a Female Infertility
Evidence codes: ISO sequence orthology

Genes annotated directly (1):
- Rec114 (REC114 meiotic recombination protein): ISO from OMIM; ISO from ClinVar PMID:25741868
